Organism: Homo sapiens
Source: miEAA, GO Annotations indirect mature

microRNAs (147):
- hsa-let-7a-3p
- hsa-miR-100-3p
- hsa-miR-26a-1-3p
- hsa-miR-603
- hsa-miR-6751-5p
- hsa-miR-4763-3p
- hsa-miR-663a
- hsa-miR-3065-5p
- hsa-miR-6133
- hsa-miR-194-3p
- hsa-miR-660-3p
- hsa-miR-214-3p
- hsa-miR-375-3p
- hsa-miR-17-5p
- hsa-miR-6129
- hsa-miR-214-5p
- hsa-let-7b-3p
- hsa-miR-10b-5p
- hsa-miR-125b-5p
- hsa-miR-2110
- hsa-miR-6756-5p
- hsa-miR-4516
- hsa-miR-203a-3p
- hsa-miR-4659a-3p
- hsa-miR-511-3p
- hsa-miR-4650-5p
- hsa-miR-149-3p
- hsa-miR-6880-5p
- hsa-miR-6722-3p
- hsa-miR-92a-1-5p
- hsa-miR-7150
- hsa-miR-5196-3p
- hsa-miR-155-3p
- hsa-miR-485-5p
- hsa-miR-300
- hsa-miR-27a-5p
- hsa-miR-324-5p
- hsa-miR-6130
- hsa-miR-8485
- hsa-miR-18a-5p
- hsa-miR-6797-5p
- hsa-miR-6835-5p
- hsa-miR-19b-3p
- hsa-miR-34a-5p
- hsa-miR-92a-2-5p
- hsa-miR-150-5p
- hsa-miR-4666a-3p
- hsa-miR-106b-5p
- hsa-miR-513b-3p
- hsa-miR-125b-1-3p
- hsa-miR-5197-5p
- hsa-miR-28-5p
- hsa-miR-1264
- hsa-miR-4682
- hsa-miR-30e-5p
- hsa-miR-98-3p
- hsa-miR-151a-5p
- hsa-miR-4510
- hsa-miR-937-5p
- hsa-miR-638
- hsa-miR-27a-3p
- hsa-miR-223-3p
- hsa-miR-185-5p
- hsa-miR-504-5p
- hsa-miR-6842-5p
- hsa-miR-4531
- hsa-miR-4434
- hsa-miR-4795-5p
- hsa-miR-1207-5p
- hsa-miR-9-5p
- hsa-miR-491-5p
- hsa-miR-4276
- hsa-miR-4306
- hsa-miR-150-3p
- hsa-miR-6778-5p
- hsa-miR-1228-3p
- hsa-miR-5003-5p
- hsa-miR-6780b-5p
- hsa-miR-1972
- hsa-miR-5587-3p
- hsa-miR-8071
- hsa-miR-1909-3p
- hsa-miR-30b-5p
- hsa-miR-1296-3p
- hsa-miR-6749-3p
- hsa-miR-3529-3p
- hsa-miR-4736
- hsa-miR-330-3p
- hsa-miR-4728-5p
- hsa-miR-612
- hsa-miR-4286
- hsa-miR-6883-5p
- hsa-miR-4644
- hsa-miR-30d-5p
- hsa-miR-6127
- hsa-let-7f-1-3p
- hsa-miR-8085
- hsa-miR-1225-3p
- hsa-miR-622
- hsa-miR-19a-3p
- hsa-miR-4697-3p
- hsa-miR-4651
- hsa-miR-6760-5p
- hsa-miR-124-3p
- hsa-miR-1285-3p
- hsa-miR-30a-5p
- hsa-miR-608
- hsa-miR-16-5p
- hsa-miR-15a-5p
- hsa-miR-28-3p
- hsa-miR-20a-5p
- hsa-miR-4271
- hsa-miR-4659b-3p
- hsa-miR-454-3p
- hsa-miR-6882-5p
- hsa-miR-106a-5p
- hsa-miR-505-5p
- hsa-miR-221-3p
- hsa-miR-1233-5p
- hsa-miR-1249-5p
- hsa-miR-381-3p
- hsa-miR-222-3p
- hsa-miR-5702
- hsa-miR-200a-3p
- hsa-miR-1247-3p
- hsa-miR-4778-3p
- hsa-miR-3165
- hsa-miR-4725-3p
- hsa-miR-377-3p
- hsa-miR-30c-5p
- hsa-miR-6766-5p
- hsa-miR-6740-5p
- hsa-miR-6785-5p
- hsa-miR-7110-5p
- hsa-miR-5703
- hsa-miR-25-3p
- hsa-miR-6731-5p
- hsa-miR-5193
- hsa-miR-24-3p
- hsa-miR-6803-5p
- hsa-miR-125a-5p
- hsa-miR-98-5p
- hsa-miR-605-5p
- hsa-miR-518c-3p
- hsa-miR-5693
- hsa-miR-6752-5p
- hsa-miR-6825-5p

microRNA set: signal transduction by p53 class mediator (GO:0072331)
